Disease: Combined Osteogenesis Imperfecta and Ehlers-Danlos Syndrome 1
Species: Rattus norvegicus
Database: Rat Genome Database disease ontology annotations
Identifier: DOID:9006782
Synonyms: OIEDS1; OIEDS syndrome 1
Parent terms: is a Combined Osteogenesis Imperfecta and Ehlers-Danlos Syndrome
Evidence codes: ISO sequence orthology

Genes annotated directly (1):
- Col1a1 (collagen type I alpha 1 chain): ISO from OMIM; ISO from ClinVar PMID:10739762
